Relations of Homo sapiens ZNF688 in curated interaction databases, through Pathway Commons

ZNF688 interacts with ABI2 (IntAct/BioGRID) [PMID 26871637, 32296183]; AIRIM (IntAct/BioGRID) [PMID 32296183]; ANKRD11 (IntAct/BioGRID) [PMID 32296183]; BEND5 (BioGRID) [PMID 26871637]; BLZF1 (BioGRID) [PMID 26871637]; BOLA2 (BioGRID) [PMID 32296183]; BOLA2B (BioGRID) [PMID 32296183]; CADPS (BioGRID) [PMID 26871637]; CALCOCO2 (BioGRID) [PMID 26871637]; CARD9 (IntAct/BioGRID) [PMID 26871637, 32296183]; CATSPER1 (IntAct/BioGRID) [PMID 32296183]; CBX5 (IntAct/BioGRID) [PMID 20562864]; CBY2 (BioGRID) [PMID 26871637]; CCDC102B (IntAct/BioGRID) [PMID 32296183]; CCDC136 (BioGRID) [PMID 26871637]; CCDC33 (BioGRID) [PMID 26871637]; CCDC57 (BioGRID) [PMID 26871637]; CCNC (IntAct/BioGRID) [PMID 32296183]; CDKN2D (IntAct/BioGRID) [PMID 32296183]; CDR2L (IntAct/BioGRID) [PMID 32296183]; CEP44 (BioGRID) [PMID 26871637]; CEP70 (BioGRID) [PMID 26871637]; CEP72 (BioGRID) [PMID 26871637]; CIB3 (IntAct/BioGRID) [PMID 32296183]; CRX (BioGRID) [PMID 26871637].
ZNF688 interacts with CUL3 (BioGRID) [PMID 35563538]; DEF6 (IntAct/BioGRID) [PMID 32296183]; EHMT2 (BioGRID) [PMID 26871637]; FAM90A1 (IntAct/BioGRID) [PMID 32296183]; FBXO7 (BioGRID) [PMID 27503909]; FCHO1 (BioGRID) [PMID 26871637]; FHL5 (BioGRID) [PMID 26871637]; GEM (IntAct/BioGRID) [PMID 32296183]; GLYCTK (IntAct/BioGRID) [PMID 32296183]; GMPPA (BioGRID) [PMID 26871637]; GOLGA2 (BioGRID) [PMID 26871637]; GPANK1 (IntAct/BioGRID) [PMID 32296183]; GPRASP2 (BioGRID) [PMID 26871637]; GTF3C4 (BioGRID) [PMID 33961781]; HMBOX1 (BioGRID) [PMID 26871637]; HNRNPK (BioGRID) [PMID 26871637]; HOMEZ (BioGRID) [PMID 26871637]; HOXA1 (IntAct/BioGRID) [PMID 32296183]; HSF2BP (IntAct/BioGRID) [PMID 32296183]; IGFN1 (IntAct/BioGRID) [PMID 32296183]; IHO1 (BioGRID) [PMID 26871637]; KHDRBS2 (BioGRID) [PMID 26871637]; KHDRBS3 (BioGRID) [PMID 26871637]; KIFC3 (BioGRID) [PMID 26871637]; KRT13 (BioGRID) [PMID 26871637].
ZNF688 interacts with KRT15 (BioGRID) [PMID 26871637]; KRT31 (BioGRID) [PMID 26871637]; KRT40 (BioGRID) [PMID 26871637]; KRTAP10-3 (BioGRID) [PMID 26871637]; KRTAP10-9 (BioGRID) [PMID 26871637]; KRTAP12-2 (BioGRID) [PMID 26871637]; KRTAP4-2 (BioGRID) [PMID 26871637]; LDOC1 (BioGRID) [PMID 26871637]; LMO1 (IntAct/BioGRID) [PMID 32296183]; LMO2 (IntAct/BioGRID) [PMID 32296183]; MAGED1 (BioGRID) [PMID 26871637]; MDFI (BioGRID) [PMID 26871637]; MEOX2 (BioGRID) [PMID 26871637]; MID2 (BioGRID) [PMID 26871637]; MIPOL1 (BioGRID) [PMID 26871637]; MKRN3 (IntAct/BioGRID) [PMID 26871637, 32296183]; MYOZ3 (IntAct/BioGRID) [PMID 32296183]; NCK2 (IntAct/BioGRID) [PMID 32296183]; NEK6 (IntAct/BioGRID) [PMID 32296183]; NFU1 (IntAct/BioGRID) [PMID 32296183]; NOTCH2NLA (BioGRID) [PMID 26871637]; OSTF1 (BioGRID) [PMID 32296183]; PCBD1 (BioGRID) [PMID 26871637]; PFKFB1 (IntAct/BioGRID) [PMID 32296183]; PHF1 (IntAct/BioGRID) [PMID 32296183].
ZNF688 interacts with PIH1D2 (IntAct/BioGRID) [PMID 32296183]; PLSCR1 (BioGRID) [PMID 26871637]; PNMA1 (BioGRID) [PMID 26871637]; PNMA2 (BioGRID) [PMID 26871637]; POLR1C (IntAct/BioGRID) [PMID 32296183]; PSMA3 (BioGRID) [PMID 26871637]; PSMB1 (IntAct/BioGRID) [PMID 32296183]; PSTPIP1 (BioGRID) [PMID 26871637]; RCOR3 (IntAct/BioGRID) [PMID 32296183]; REL (BioGRID) [PMID 26871637]; RFX6 (BioGRID) [PMID 26871637]; RINT1 (BioGRID) [PMID 26871637]; RPGRIP1 (BioGRID) [PMID 26871637]; SCNM1 (IntAct/BioGRID) [PMID 32296183]; SMARCB1 (IntAct/BioGRID) [PMID 32296183]; SPAG5 (BioGRID) [PMID 26871637]; SSX2IP (BioGRID) [PMID 26871637]; TADA2A (BioGRID) [PMID 26871637]; TCEANC (IntAct/BioGRID) [PMID 32296183]; TCF12 (BioGRID) [PMID 26871637]; TCF4 (BioGRID) [PMID 26871637]; TCP11 (IntAct/BioGRID) [PMID 32296183]; TEKT4 (IntAct/BioGRID) [PMID 32296183]; TENT5B (IntAct/BioGRID) [PMID 32296183]; TLE5 (IntAct/BioGRID) [PMID 32296183].
ZNF688 interacts with TMCC2 (BioGRID) [PMID 26871637]; TNS2 (BioGRID) [PMID 26871637]; TRAF1 (BioGRID) [PMID 26871637]; TRAF2 (BioGRID) [PMID 26871637]; TRAF4 (BioGRID) [PMID 26871637]; TRIM23 (BioGRID) [PMID 26871637]; TRIM27 (BioGRID) [PMID 26871637]; TRIM28 (BioGRID) [PMID 35271311]; TRIP6 (BioGRID) [PMID 26871637]; TTC19 (IntAct/BioGRID) [PMID 32296183]; USHBP1 (BioGRID) [PMID 26871637]; WWP2 (BioGRID) [PMID 26871637]; YTHDC1 (BioGRID) [PMID 34048709]; ZC4H2 (BioGRID) [PMID 26871637]; ZGPAT (IntAct/BioGRID) [PMID 32296183]; ZNF330 (IntAct/BioGRID) [PMID 32296183].